Organism: Drosophila melanogaster
Source: Alliance of Genome Resources disease annotations
Evidence codes: IEA electronic annotation

Associated genes (1):
- Nup133 (Nucleoporin 133kD): implicated via orthology, IEA based on nup133 (Dre)

Further genes annotated to more specific terms (6):
wuho, Nup107, Tcs5, Tcs3, Tcs1, Tcs6

Disease: Galloway-Mowat syndrome
A syndrome that is characterized by developmental delay, progressive microcephaly, cerebral and cerebellar atrophy with extrapyramidal involvement, and optic atrophy.
Identifier: DOID:0080694
Synonyms: CAMOS; cerebellar ataxia with mental retardation, optic atrophy, and skin abnormalities; Galloway syndrome; GAMOS; microcephaly, hiatal hernia and nephrotic syndrome; microcephaly, hiatus hernia, and nephrotic syndrome
Parent terms: is a microcephaly; is a hiatus hernia; is a syndrome; is a nephrosis; is a primary cerebellar degeneration
Child terms with annotated genes: Galloway-Mowat syndrome 6 (1); Galloway-Mowat syndrome 7 (1); Galloway-Mowat syndrome 8 (1); Galloway-Mowat syndrome 10 (1); Galloway-Mowat syndrome 2 (1); Galloway-Mowat syndrome 3 (1); Galloway-Mowat syndrome 4 (1)
